Recurrent lower respiratory tract infection
Homo sapiens, Enrichr library DisGeNET

Set type: genes associated with a disease
Resource: https://www.disgenet.org

Genes (15):
- CFTR (CF transmembrane conductance regulator)
- CIITA (class II major histocompatibility complex transactivator)
- COL13A1 (collagen type XIII alpha 1 chain)
- COL6A1 (collagen type VI alpha 1 chain)
- COL6A2 (collagen type VI alpha 2 chain)
- COL6A3 (collagen type VI alpha 3 chain)
- FCN3 (ficolin 3)
- LAMA2 (laminin subunit alpha 2)
- MPO (myeloperoxidase)
- NT5C2 (5'-nucleotidase, cytosolic II)
- PNP (purine nucleoside phosphorylase)
- PRKDC (protein kinase, DNA-activated, catalytic subunit)
- RFX5 (regulatory factor X5)
- RFXANK (regulatory factor X associated ankyrin containing protein)
- RFXAP (regulatory factor X associated protein)
